Organism: Bos taurus
Source: Gene Ontology annotations
Aspect: biological process
Evidence codes: IBA biological aspect of ancestor; IDA direct assay; IEA electronic annotation; ISS sequence or structural similarity

Genes annotated directly (3):
- RHO (rhodopsin): involved in, IDA PMID:11566136; IDA PMID:22571736; IDA PMID:27458239; IDA PMID:9539726; 2 more
- OPN1SW (opsin 1, short wave sensitive): involved in, ISS; IBA; IEA
- OPN1LW (opsin 1, long wave sensitive): involved in, ISS; IBA

GO term: absorption of visible light
The reception of a (visible light) photon by a cell, visible light being defined as having a wavelength within the range 380-780 nm.
Identifier: GO:0016038
Parent terms: is a light absorption
